# sensitive to potassium nitrate

Organism: Schizosaccharomyces pombe
Source: PomBase single-locus phenotype annotations

A phenotype observed in the vegetative growth phase of the life cycle in which cells show increased sensitivity to potassium chloride. Cells stop growing (and may die) at a concentration of potassium nitrate that allows wild type cells to grow.

Genes whose perturbation gives this phenotype (4):
- erg5 (C-22 sterol desaturase Erg5): erg5delta (deletion, cell growth assay) PMID:34349749
- fsv1 (SNARE Stx8): fsv1delta (deletion, cell growth assay) PMID:33788833
- cfr1 (CHS5-like protein Cfr1): cfr1delta (deletion, cell growth assay) PMID:34349749
- bch1 (ChAPs family protein): bch1delta (deletion, cell growth assay) PMID:34349749

Identifier: FYPO:0007717
Synonyms: hypersensitive to potassium nitrate; sensitive to KNO3; sensitive to potassium nitrate during vegetative growth
Parent terms: is a increased sensitivity to chemical during vegetative growth
